Disease: Respiratory morbidity
Species: Homo sapiens
Database: DisGeNET, all sources
UMLS: C1301752
Class: Disease or Syndrome

Score below 0.1, mostly text-mined (18):
COPD, CEACAM5, CFTR, CEACAM3, CEACAM7, CXCL8, IL10, MBL2, MMP16, MUC5AC, NOS2, PPARG, PSG2, SFTPC, SCGB1A1, VDR, MBL3P, ACE2
